Organism: Homo sapiens
Source: Gene Ontology annotations
Aspect: molecular function
Evidence codes: IBA biological aspect of ancestor; IDA direct assay; IEA electronic annotation; IMP mutant phenotype; IPI physical interaction; ISS sequence or structural similarity; TAS traceable author statement

Genes annotated directly (31):
- ELAVL2 (ELAV like RNA binding protein 2): enables, IBA
- CPEB1 (cytoplasmic polyadenylation element binding protein 1): enables, ISS
- EXOSC7 (exosome component 7): enables, IBA
- AGO2 (argonaute RISC catalytic component 2): enables, IDA PMID:17382880
- NUDT21 (nudix hydrolase 21): enables, IDA PMID:20479262; IDA PMID:21295486; IBA
- ZFP36L1 (ZFP36 like 1 zinc finger CCCH-type): enables, IDA PMID:12198173; IDA PMID:15467755; IDA PMID:15538381; IDA PMID:18326031; 9 more
- KHSRP (KH-type splicing regulatory protein): enables, IDA PMID:16126846
- RBMS3 (RNA binding motif single stranded interacting protein 3): enables, IDA PMID:10675610
- ELAVL4 (ELAV like RNA binding protein 4): enables, IDA PMID:10710437; IDA PMID:12034726; IDA PMID:17234598; IBA
- TIA1 (TIA1 cytotoxic granule associated RNA binding protein): enables, IBA; IEA
- ELAVL1 (ELAV like RNA binding protein 1): enables, IDA PMID:14517288; IDA PMID:14731398; IDA PMID:16126846; IDA PMID:23056314; 5 more
- HNRNPD (heterogeneous nuclear ribonucleoprotein D): enables, IEA
- DHX36 (DEAH-box helicase 36): enables, IDA PMID:14731398; IDA PMID:26489465
- APOBEC1 (apolipoprotein B mRNA editing enzyme catalytic subunit 1): enables, IEA
- TIAL1 (TIA1 cytotoxic granule associated RNA binding protein like 1): enables, IBA
- ZFP36L2 (ZFP36 like 2 zinc finger CCCH-type): enables, IDA PMID:20506496; IDA PMID:25106868; IBA; IEA
- RBM24 (RNA binding motif protein 24): enables, IDA PMID:24356969
- ARID5A (AT-rich interaction domain 5A): enables, IDA PMID:32209697
- ELAVL3 (ELAV like RNA binding protein 3): enables, IDA PMID:10710437; IBA; IEA
- HNRNPA0 (heterogeneous nuclear ribonucleoprotein A0): enables, IDA PMID:20932473; IEA
- ILF3 (interleukin enhancer binding factor 3): enables, IDA PMID:14731398
- EXOSC9 (exosome component 9): enables, IDA PMID:11782436; IBA
- ZFP36 (ZFP36 zinc finger CCCH-type): enables, IDA PMID:10330172; IDA PMID:12748283; IDA PMID:15014438; IDA PMID:15187101; 10 more
- FXR1 (FMR1 autosomal homolog 1): enables, IDA PMID:17382880; IDA PMID:30067974; IDA (has input MYC; part of positive regulation of translation) PMID:34731628; IEA
- ZC3H12A (zinc finger CCCH-type containing 12A): enables, ISS; IEA
- EXOSC4 (exosome component 4): enables, IDA PMID:16912217
- CPEB2 (cytoplasmic polyadenylation element binding protein 2): enables, ISS
- CPSF1 (cleavage and polyadenylation specific factor 1): enables, IDA PMID:7590244
- CPEB3 (cytoplasmic polyadenylation element binding protein 3): enables, ISS
- MEX3D (mex-3 RNA binding family member D): enables, IDA (has input BCL2) PMID:14769789
- EXOSC8 (exosome component 8): enables, IDA PMID:16912217; IBA

Complexes and other annotated entities (2):
- mRNA cleavage factor I(m) complex, CPSF6 variant: enables, IPI PMID:21295486
- mRNA cleavage factor I(m) complex, CPSF7 variant: enables, IDA PMID:20695905

GO term: mRNA 3'-UTR AU-rich region binding
Binding to a region containing frequent adenine and uridine bases within the 3' untranslated region of a mRNA molecule or in pre-mRNA intron. The ARE-binding element consensus is UUAUUUAUU. ARE-binding proteins control the stability and/or translation of mRNAs.
Identifier: GO:0035925
Synonyms: adenylate/uridylate-rich element binding; mRNA 3'-UTR adenylate/uridylate-rich element binding
Parent terms: is a mRNA 3'-UTR binding
